Gene set: MP_ABNORMAL_MOLAR_ROOT_MORPHOLOGY
Species: Mus musculus
Database: MSigDB 2026.2.Mm, Mammalian Phenotype Ontology
Description: any structural anomaly of the part of a molar tooth that is implanted in the gum
Exact source: MP:0030494

Members (12):
- Ascl5 (achaete-scute family bHLH transcription factor 5)
- Ccdc154 (coiled-coil domain containing 154)
- Eda (ectodysplasin-A)
- Edar (ectodysplasin-A receptor)
- Ibsp (integrin binding sialoprotein)
- Nfic (nuclear factor I/C)
- Notum (notum palmitoleoyl-protein carboxylesterase)
- Ostm1 (osteopetrosis associated transmembrane protein 1)
- Postn (periostin, osteoblast specific factor)
- Pou1f1 (POU domain, class 1, transcription factor 1)
- Slc39a13 (solute carrier family 39 (metal ion transporter), member 13)
- Wnt10a (WNT family member 10A)
